Organism: Homo sapiens
Source: Enrichr library GeDiPNet 2023
Set type: genes associated with a disease
Resource: http://gedipnet.bicnirrh.res.in/

Genes (17):
- CPLX1 (complexin 1)
- IL1A (interleukin 1 alpha)
- IL1B (interleukin 1 beta)
- LRAT (lecithin retinol acyltransferase)
- MT-ATP6 (mitochondrially encoded ATP synthase 6)
- MT-CO1 (mitochondrially encoded cytochrome c oxidase I)
- MT-CO3 (mitochondrially encoded cytochrome c oxidase III)
- MT-CYB (mitochondrially encoded cytochrome b)
- MT-ND1 (mitochondrially encoded NADH dehydrogenase 1)
- MT-ND2 (mitochondrially encoded NADH dehydrogenase 2)
- MT-ND4 (mitochondrially encoded NADH dehydrogenase 4)
- MT-ND4L (mitochondrially encoded NADH 4L dehydrogenase)
- MT-ND5 (mitochondrially encoded NADH dehydrogenase 5)
- MT-ND6 (mitochondrially encoded NADH dehydrogenase 6)
- NDUFS2 (NADH:ubiquinone oxidoreductase core subunit S2)
- RPE65 (retinoid isomerohydrolase RPE65)
- TBC1D24 (TBC1 domain family member 24)

Gene set: Hereditary Leber Optic Atrophy
